# hsa-miR-21-5p (part 3 of 3)

Organism: Homo sapiens
Source: DIANA-TarBase v9

Targets supported by HITS-CLIP, PAR-CLIP, continued:
ZFYVE21 ZGRF1 ZHX1 ZKSCAN1 ZKSCAN2 ZMIZ2 ZMYND11 ZNF106 ZNF12 ZNF121 ZNF148 ZNF24 ZNF260 ZNF268 ZNF296 ZNF365 ZNF398 ZNF431 ZNF445 ZNF462 ZNF493 ZNF507 ZNF512 ZNF592 ZNF598
ZNF605 ZNF609 ZNF639 ZNF652 ZNF710 ZNF787 ZNF804A ZNF827 ZRANB2 ZSCAN30 ZSWIM6 ZW10 ZZZ3

Targets supported by HITS-CLIP, PAR-CLIP, RNA-Seq (19):
- CDK6 (cyclin dependent kinase 6)
- EFCAB14 (EF-hand calcium binding domain 14)
- EPDR1 (ependymin related 1)
- EPHA2 (EPH receptor A2)
- ETS1 (ETS proto-oncogene 1, transcription factor)
- FGF2 (fibroblast growth factor 2)
- FRS2 (fibroblast growth factor receptor substrate 2)
- HIPK3 (homeodomain interacting protein kinase 3)
- IL6ST (interleukin 6 cytokine family signal transducer)
- MFN2 (mitofusin 2)
- NT5E (5'-nucleotidase ecto)
- PGAP4 (post-GPI attachment to proteins GalNAc transferase 4)
- PLCXD2 (phosphatidylinositol specific phospholipase C X domain containing 2)
- PLXNA1 (plexin A1)
- S100A10 (S100 calcium binding protein A10)
- SLC7A6 (solute carrier family 7 member 6)
- SMARCD1 (SWI/SNF related BAF chromatin remodeling complex subunit D1)
- SUCO (SUN domain containing ossification factor)
- UBASH3B (ubiquitin associated and SH3 domain containing B)

Targets supported by HITS-CLIP, PAR-CLIP, RNA-Seq, qCLASH (19):
ADGRE5, AK4, AMOTL2, ANKRD33B, ANLN, BMP2K, DCBLD2, EHD1, FNIP2, GFPT1, GLS, KLF6, KRT80, MAP1B, PDZD8, SEPTIN10, TMEM245, UHMK1, YOD1

Targets supported by HITS-CLIP, PAR-CLIP, SILAC (42):
AFDN AKR1A1 ANXA11 ATP6V1A ATP6V1D BCAS2 CCAR1 CCT5 COPS4 CRKL CSDE1 CSNK2A1 CTTN DHX30 DHX38 EIF3J EIF5A GIGYF2 H1-5 HDLBP HUWE1 LARP1 LTA4H MAPRE1 MIA3
MYH10 MYH9 OSTC PCBP2 PEBP1 PGK1 PRRC2C RACK1 RCC2 RFC1 SF3B2 SMC4 SNRPD1 SPTBN1 TP53BP1 XRCC5 ZC3H4

Targets supported by HITS-CLIP, PAR-CLIP, SILAC, Western Blot, qCLASH (1):
- CAPN2 (calpain 2)

Targets supported by HITS-CLIP, PAR-CLIP, SILAC, qCLASH (21):
ANKRD17 AP2A1 ARCN1 ARL1 CLTC DDX1 DDX17 DDX21 EIF4G1 EIF4G2 EPRS1 GCN1 GTF2I LRRC59 MACF1 MDN1 PLEC PRKDC SRPK1 VAPA VIM

Targets supported by HITS-CLIP, PAR-CLIP, Western Blot (1):
CTNNB1

Targets supported by HITS-CLIP, PAR-CLIP, Western Blot, qCLASH (1):
- MYC (MYC proto-oncogene, bHLH transcription factor)

Targets supported by HITS-CLIP, PAR-CLIP, qCLASH (460):
SRGAP2C, PDCD11, FBXW11, UBE3C, MAT2A, EPG5, ZFP36, ECT2, TMT1A, TIMCC, SKI, PSMA7, CCDC117, ITPR3, CEBPZ, ACTN4, HSPA8, TK1, SLBP, KDM3A, RIC1, XPO7, CFL2, JPT2, HASPIN,
JARID2, PPP1R12A, ATP5F1B, AGO2, EIF3A, TJP1, RDH11, SNX5, DVL3, CPSF1, CMTM4, RSRC2, RHOT1, GLCCI1, TRPC4AP, ALAS1, BRPF1, RAB21, MYOF, ARPP19, MTA2, CPEB4, QSER1, PITPNA, MRPS7,
CNOT9, TMED4, BMS1, SFPQ, TRRAP, LARP4, RRM1, LNPEP, ANKRD52, ANKRD26, LRP1, CAND1, CDC73, ASAP2, PRPF38A, SLC20A1, MKI67, CLSTN1, MT-CYB, NUFIP2, PFKFB3, ARFGEF2, ILRUN, FOXA1, ELF3,
GNA13, TM9SF2, GRPEL2, EREG, MAP2K7, SLC7A11, SON, EZR, MTOR, SFT2D2, AHNAK2, KMT2C, SREBF1, EIF1, CCT6A, IPO7, MYBL2, TMF1, KRT81, TMEM106B, MRFAP1, PRDX3, USP28, SMARCA1, KHDC4,
DYRK2, FOSL2, PLAA, HSP90AA1, SP3, POLR1A, ARL5B, EIF2S3, TPM4, COX20, TBC1D4, CBX4, PHLDA1, SARNP, SLC2A4RG, LMNB2, CAVIN1, TFDP1, SCRIB, CDC50A, MAP4K4, NUP153, WASL, GOPC, TRIR,
RPRD2, TSC2, MT-CO1, PHF12, YWHAE, BLOC1S2, KIF1C, JMJD6, GLUD1, CSTB, FOXK2, ARHGEF7, MIDN, ARL8B, DST, LRP6, MIER3, VMA21, KITLG, BST2, CCNT1, TOR1AIP1, SLC25A39, SMYD5, FNIP1,
SSRP1, ZZEF1, PDIA6, TSLIG3A, PRP4K, CIT, FAM120A, H1-2, MAN1A2, VCP, RBM14, MAML2, PTPN9, DHX9, PAPOLA, SEC24C, STK24, SKA2, ZBTB41, UBTF, KCTD3, QARS1, TGOLN2, SPTLC2, SMCR8,
NUAK2, ARID4B, METAP2, TLN1, ANKRD50, BIRC6, CDCP1, SLC35E1, EEF1G, SLC4A7, IRS1, BPTF, SMARCA5, SERBP1, CCNA2, INPPL1, TPT1, AVL9, NHLRC2, AAK1, KDM2A, BCL2L11, NOC2L, AP3D1, HSPA4L,
SDE2, WIPI2, AP3S1, VAPB, ANO6, HNRNPA1, COPA, CDCA8, NDUFAF4, MARCHF6, BHLHE40, ETV5, MLLT6, UNC119B, AKAP12, IGF1R, KMT2D, SECISBP2L, E2F3, YWHAQ, PLXND1, WSB1, ZFP36L1, PCF11, BRAF,
PRDM4, ZNF766, MT-ND2, YTHDF1, FARSA, ACACA, FAF2, FLNA, SCD, PSAT1, KLC2, SIK2, NOM1, SPAG9, MAP1A, YARS1, PLOD2, PKN2, ZBED6, PPP1R37, HMGB2, PTPRG, SLC25A46, CALM3, AHSA1,
HMGA2, HNRNPA0, MDM2, PI4KA, ACIN1, PM20D2, EMSY, ERF, PSMD1, SERINC3, UBR3, DESI2, GPATCH8, SLC25A5, SAMD8, ATG2A, GLYR1, RAD23B, ZNF805, MBTPS2, CACUL1, PSAP, LRPPRC, MZT1, TTF2,
UQCRB, NSUN2, RNF213, SUGT1, USO1, KDM5C, INPP5F, TNFRSF10B, FASN, PAICS, HNRNPA2B1, UGCG, ARPC5, FBXO28, CREBL2, POLR1B, DHX40, AGO3, ACVR2B, VIRMA, STARD7, PRPF8, TAF6, NUCKS1, TES,
DDX6, LANCL1, MPRIP, PANK3, RPL8, SMAD7, NARS2, MT-ND5, HSP90B1, ERLIN1, USP22, TNRC18, FARSB, WWC1, SRRM2, ZNF281, NR1D1, HSPA4, DFFA, PDHA1, TOP1, SERINC5, VHL, OTULIN, PRKAA1,
BLTP2, ZBTB10, PRRG4, CRY2, GTF3C4, LSM14B, FLII, UBQLN1, H2AZ2, DYNC1H1, PABPC1, KLF10, ZBTB11, POLR2M, SNX1, CD2AP, SH3BGRL3, RASA1, IPO8, TRIB1, NUP205, ATXN7L3B, PRRC2A, AHCYL1, LRRC58,
SPEN, ZSCAN29, GALNT7, FN1, NCAPD2, RAB1B, RAVER1, ATG9A, RYBP, MKRN1, CTDP1, SEC24D, EVPL, PMAIP1, CXCL5, TOMM20, MTREX, MTCL2, EXOC4, FLNB, TPI1, ZNF791, GSK3A, PLK4, PTPN12,
STT3B, ZWINT, FTL, MLEC, CCND1, SMC3, STIP1, GXYLT1, MED13L, STRN, ARGLU1, SETD1B, HSPH1, PSMB7, NCKAP1, FOXK1, NOLC1, MED13, ARRDC3, STK4, TRIO, ZMPSTE24, NABP1, TNFRSF10D, MICAL2,
ZFYVE26, ARID2, FOSL1, KMT2A, MAP2K1, SNRNP40, UBN2, MED28, EEF2, KLF11, KCTD10, SSH1, YAP1, IQGAP1, RPL31, GALNT2, YTHDF2, IPO9, AREG, TPR, TGM2, H1-0, SELENOT, CEP97, SP1,
CAMSAP2, CHD2, GSR, SETX, DIAPH1, GNA12, GSK3B, FAT1, FAM199X, DNM2, CPOX, HIPK2, ADPGK, TPRG1L, PYGB, BMAL2, TASOR2, SH3GL1, RAD50, RNF103, DDX5, EXT1, PDIA3, MAP2K4, MOB1A,
ATR, FLNC, PPP4R3A, CCDC6, SNTB2, GARS1, TUBB4B, TRIM28, ENSG00000248751, ZNF680

Targets supported by HITS-CLIP, RNA-Seq (22):
- ANXA3 (annexin A3)
- ROCK2 (Rho associated coiled-coil containing protein kinase 2)
- ARL6IP1 (ARL6 interacting reticulophagy regulator 1)
- EMP1 (epithelial membrane protein 1)
- TM2D2 (TM2 domain containing 2)
- KCNH1 (potassium voltage-gated channel subfamily H member 1)
- CCN2 (cellular communication network factor 2)
- UNKL (unk like zinc finger)
- PITPNM3 (PITPNM family member 3)
- SPDL1 (spindle apparatus coiled-coil protein 1)
- CDC23 (cell division cycle 23)
- FRMD6 (FERM domain containing 6)
- OSMR (oncostatin M receptor)
- NTN4 (netrin 4)
- PANX1 (pannexin 1)
- CAV1 (caveolin 1)
- H2BC11 (H2B clustered histone 11)
- HAS2 (hyaluronan synthase 2)
- AMIGO2 (adhesion molecule with Ig like domain 2)
- MYADM (myeloid associated differentiation marker)
- PHTF2 (putative homeodomain transcription factor 2)
- PGM2L1 (phosphoglucomutase 2 like 1)

Targets supported by HITS-CLIP, RNA-Seq, qCLASH (9):
RBMS1, SENP3-EIF4A1, NCEH1, ZYX, CEBPD, SMIM13, MICALL1, OXSR1, RHOB

Targets supported by HITS-CLIP, SILAC (40):
- ACLY (ATP citrate lyase)
- ALDH18A1 (aldehyde dehydrogenase 18 family member A1)
- ANP32A (acidic nuclear phosphoprotein 32 family member A)
- ARHGDIB (Rho GDP dissociation inhibitor beta)
- ASNS (asparagine synthetase (glutamine-hydrolyzing))
- ATP5PO (ATP synthase peripheral stalk subunit OSCP)
- BCCIP (BRCA2 and CDKN1A interacting protein)
- BTF3L4 (basic transcription factor 3 like 4)
- CNOT12 (CCR4-NOT transcription complex subunit 12)
- CTSC (cathepsin C)
- DDX50 (DExD-box helicase 50)
- DOCK8 (dedicator of cytokinesis 8)
- EIF3I (eukaryotic translation initiation factor 3 subunit I)
- EIF4G3 (eukaryotic translation initiation factor 4 gamma 3)
- EIF5B (eukaryotic translation initiation factor 5B)
- GRPEL1 (GrpE like 1, mitochondrial)
- GSPT1 (G1 to S phase transition 1)
- HADHA (hydroxyacyl-CoA dehydrogenase trifunctional multienzyme complex subunit alpha)
- IGF2BP1 (insulin like growth factor 2 mRNA binding protein 1)
- IPO11 (importin 11)
- MCM3 (minichromosome maintenance complex component 3)
- MCM6 (minichromosome maintenance complex component 6)
- MYBBP1A (MYB binding protein 1a)
- MYH11 (myosin heavy chain 11)
- NADK2 (NAD kinase 2, mitochondrial)
- NMT1 (N-myristoyltransferase 1)
- NUP214 (nucleoporin 214)
- NUP93 (nucleoporin 93)
- PAK2 (p21 (RAC1) activated kinase 2)
- PRXL2A (peroxiredoxin like 2A)
- PSMD2 (proteasome 26S subunit ubiquitin receptor, non-ATPase 2)
- PUS7 (pseudouridine synthase 7)
- RAB1A (RAB1A, member RAS oncogene family)
- RALA (RAS like proto-oncogene A)
- SAFB2 (scaffold attachment factor B2)
- TFRC (transferrin receptor)
- TTLL12 (tubulin tyrosine ligase like 12)
- UBA6 (ubiquitin like modifier activating enzyme 6)
- UBE2O (ubiquitin conjugating enzyme E2 O)
- VARS1 (valyl-tRNA synthetase 1)

Targets supported by HITS-CLIP, SILAC, qCLASH (10):
- COPB2 (coat protein complex I subunit beta 2)
- U2SURP (U2 snRNP associated SURP domain containing)
- SMCHD1 (structural maintenance of chromosomes flexible hinge domain containing 1)
- USP15 (ubiquitin specific peptidase 15)
- GRSF1 (G-rich RNA sequence binding factor 1)
- CHORDC1 (cysteine and histidine rich domain containing 1)
- XRCC6 (X-ray repair cross complementing 6)
- DNM1L (dynamin 1L)
- ATXN10 (ataxin 10)
- SRP72 (signal recognition particle 72)

Targets supported by HITS-CLIP, Western Blot (1):
BCL6

Targets supported by HITS-CLIP, qCLASH (470):
ABCC9, ABHD10, ABI2, ACAP2, ACBD3, ACTR8, ADAM10, ADAMTS9, ADORA2B, ADSS2, AGFG1, AGPAT5, AGPS, AHCYL2, AKR1B1, ANXA5, APH1B, APPBP2, ARF6, ARHGAP42, ARIH1, ARPC4, ARRDC4, ATE1, ATF6,
ATIC, ATL3, ATP2C1, ATP5MC3, ATP6V0D1, ATPAF1, ATRN, AUP1, AXL, BCAR1, BDP1, BEND7, BRD10, BRIX1, BRWD3, BUB1, BZW1, C11orf68, C2CD3, CABLES2, CAD, CADM2, CAMK4, CAMKMT, CAMTA1,
CAPN1, CAPZB, CASC3, CASK, CBFA2T2, CCDC87, CCNB1, CCNT2, CCT7, CD44, CDC123, CDC27, CDC42BPB, CDH1, CDV3, CHD1, CHP1, CIP2A, CISD1, CLIC4, CLPX, CNIH1, COA7, COIL, COL12A1,
COL27A1, COP1, COPS2, COPS3, COPS7A, CPD, CPEB2, CRIM1, CRYBG3, CSNK2A2, CTNNAL1, CTTNBP2, DCAF6, DCP1B, DCTN5, DCUN1D4, DDIT4, DECR1, DEK, DENND10, DGKE, DHTKD1, DHX29, DIAPH2, DIP2B,
DLAT, DLD, DMXL2, DNAJA2, DNM3, DNTTIP1, DPH3, DPY19L1, DUSP1, DUT, DYSF, ECHS1, EFNB2, EFR3A, EHBP1L1, EHMT1, EID2, EIF2A, EIF2AK4, EIF3L, EIF4A2, EIF4A3, ELP2, EML4, ENSG00000125695,
ENSG00000255663, ENSG00000256646, ENSG00000258790, ENSG00000266302, ENSG00000268400, ENSG00000284461, ENSG00000285238, ENSG00000286001, ENSG00000289517, ENSG00000290263, ENTPD7, ENTREP3, EP300, EPAS1, EPHB2, EPS15, ERI3, ERLIN2, ERN1, ERP44, ESYT1, ETF1, FAABTP, FAM120B, FAM91A1,
FANCD2, FCHO2, FGD1, FLOT2, FMC1-LUC7L2, FMNL2, FSTL1, FUT4, GAN, GAPDH, GGCX, GIT1, GIT2, GK5, GMIP, GNAI3, GNAS, GPAT3, GPATCH2L, GPR107, GTF2F2, H2AC6, H2BC5, H2BC7, H3-5,
HACD2, HDGFL3, HEATR3, HEBP2, HELLS, HIBADH, HIF1A, HIRA, HLTF, HNRNPA3, HNRNPD, HNRNPUL2-BSCL2, HOOK3, HSDL2, HSPA9, HTATIP2, HUS1, ICE1, IL31RA, INTS1, IPMK, IRS2, ITGA2, ITGA6, ITPRIPL2,
JUND, KAT5, KDM5B, KDM6A, KIAA1549, KIAA1586, KIF13B, KIF23, KIF5B, KLHDC10, KNTC1, KPNA5, KPNB1, LACTB2, LAMC1, LAMP1, LANCL3, LAP3, LIMD2, LIN7A, LRBA, LRRC40, LRRK1, LSM14A, LTBP1,
MADD, MAP3K5, MAP3K6, MAP4K5, MAP9, MAPK1, MARCKS, MAZ, MED10, MED25, METTL1, MICU3, MMP16, MOCOS, MOCS2, MORC3, MOV10, MRC2, MT-CO2, MT-ND4L, MTCL1, MTDH, MTHFD1, MTHFSD, MTMR1,
MTMR4, MYO5B, NAA15, NAA16, NAA50, NARS1, NBAS, NCAPD3, NCS1, NDFIP1, NEDD4, NEGR1, NELFB, NIBAN2, NOC3L, NOL4L, NOP58, NOTCH2, NRDC, NSL1, NT5C3B, NUDT21, NUP107, NUP50, NUP88,
OGA, OGFRL1, OPA1, PABPC4, PAIP1, PALM2AKAP2, PAPOLG, PAPPA, PAPSS1, PARD3, PCCA, PCDHGC3, PCGF1, PCSK2, PDAP1, PDCD6IP, PDLIM5, PDXK, PGAM1, PGD, PHACTR1, PHF3, PHF5A, PIM1, PITPNM1,
PLCG2, POLE, POLR2D, POU2F1, PPA2, PPP1CC, PPP1R18, PPP1R3D, PPP2R5C, PPP4R3B, PREX2, PRKAG2, PRKAR2A, PRKCI, PRPS1, PRPS2, PRTG, PRXL2C, PSD3, PSME4, PSRC1, PTPRJ, PWP1, PXN, RAB18,
RAB2A, RABIF, RAD51AP1, RANBP2, RARS1, RASA2, RASAL2, RAVER2, RBBP4, RBFOX2, RBM33, RBM41, RBMS2, RCAN1, RCHY1, RCN1, RCN2, RDH14, RETSAT, RGPD5, RIMOC1, RIMS2, RIT1, RNF11, RNF138,
RPAP2, RPE, RPL10A, RPL13A, RPL18A, RPL5, RPS20, RRN3, RTCA, RTCB, RTF2, RTN3, RYR2, SET, SGK1, SH3GLB1, SLC25A14, SLC25A24, SLC30A6, SLC30A9, SLC35A2, SLC35F5, SLC38A2, SLC39A6, SLF2,
SMARCC1, SMARCC2, SMURF2, SNAPC1, SNRPB, SNX27, SNX6, SP4, SPCS3, SPOCK1, SPPL2A, SQLE, SRGAP1, SRGAP2, SRP68, SSBP3, SSH2, STK10, STX18, SUMO2, SYNRG, TARS1, TATDN2, TBC1D9, TBC1D9B,
TCEA1, TCP1, TDG, TGFA, TIAL1, TIMM21, TIMP2, TIPARP, TKT, TLCD5, TLE5, TMC6, TMED8, TMEM131, TMEM135, TMEM167A, TMEM178B, TMEM209, TMEM65, TMX2-CTNND1, TNPO3, TOMM34, TOMM70, TOP2B, TPM3,
TPP1, TPP2, TRAM1, TRAM2, TRIM36, TRIM37, TRIM44, TRIP13, TSC22D2, TXLNA, TXLNG, TXNRD1, UBE2K, UBE2L3, UBE2N, UBR1, UBR4, USP11, USP19, USP32, UTP20, VAT1, VAT1L, VLDLR, VPS13D,
VPS35, WASHC4, WBP2, WDR11, WDR24, WDR26, WDR44, WDR59, WDR70, WEE1, XPO4, XPO5, XRN2, YIPF6, YWHAG, YWHAH, ZBTB37, ZFTA, ZNF264, ZNF708

Targets supported by Luciferase Reporter Assay (3):
BASP1, CCL20, PCSK6

Targets supported by Luciferase Reporter Assay, Microarrays, PAR-CLIP, SILAC, Western Blot, qPCR (1):
TPM1

Targets supported by Luciferase Reporter Assay, PAR-CLIP, SILAC (1):
- RTN4 (reticulon 4)

Targets supported by Luciferase Reporter Assay, PAR-CLIP, qPCR (1):
IL1B

Targets supported by Luciferase Reporter Assay, RNA-Seq, SILAC (1):
SERPINB5

Targets supported by Luciferase Reporter Assay, SILAC, qCLASH, qPCR (1):
DOCK11

Targets supported by Luciferase Reporter Assay, Western Blot (1):
FASLG

Targets supported by Luciferase Reporter Assay, qPCR (2):
- ZGLP1 (zinc finger GATA like protein 1)
- PLAT (plasminogen activator, tissue type)

Targets supported by Microarrays (52):
ZNF667, PIGN, PTGFR, RASGRP3, XKR3, HMGB3, VASH2, CCDC14, PFKFB2, MUC1, SOX2, CYP4V2, UBXN4, NUBPL, PIGX, NKTR, AHSA2P, CXCL8, SERAC1, VPS41, HAPLN1, CXCL3, EEIG2, PBX1, TXLNGY,
HPS5, HOXA9, DMTF1, PHACTR2, TSHZ3, B3GNT5, APOLD1, BDH2, BOC, FAXDC2, KLHL27, ASRGL1, DCAF8, IL6, PHTF1, ADGRG2, FBXL2, CNTRL, PPFIA4, GPAM, TRIM59, PTPN3, EPM2A, ZBTB38, CCDC34,
MIB1, GCNA

Targets supported by Microarrays, PAR-CLIP (19):
- RASEF (RAS and EF-hand domain containing)
- PIK3C2A (phosphatidylinositol-4-phosphate 3-kinase catalytic subunit type 2 alpha)
- TCF4 (transcription factor 4)
- RNF38 (ring finger protein 38)
- TESK2 (testis associated actin remodelling kinase 2)
- PALLD (palladin, cytoskeletal associated protein)
- OLR1 (oxidized low density lipoprotein receptor 1)
- PLPP1 (phospholipid phosphatase 1)
- SCYL3 (SCY1 like pseudokinase 3)
- BRMS1L (BRMS1 like transcriptional repressor)
- FIGN (fidgetin, microtubule severing factor)
- CRYBG1 (crystallin beta-gamma domain containing 1)
- SNRK (SNF related kinase)
- ANKRD46 (ankyrin repeat domain 46)
- TENT5A (terminal nucleotidyltransferase 5A)
- DSE (dermatan sulfate epimerase)
- TTC33 (tetratricopeptide repeat domain 33)
- NEK1 (NIMA related kinase 1)
- ZNF217 (zinc finger protein 217)

Targets supported by Microarrays, PAR-CLIP, RNA-Seq (1):
CCNG1

Targets supported by Microarrays, PAR-CLIP, SILAC (2):
- ACAT1 (acetyl-CoA acetyltransferase 1)
- PARP1 (poly(ADP-ribose) polymerase 1)

Targets supported by Microarrays, PAR-CLIP, qCLASH (1):
RRAGC

Targets supported by Microarrays, RNA-Seq (1):
- CORO2A (coronin 2A)

Targets supported by Microarrays, qCLASH (1):
- MSH2 (mutS homolog 2)

Targets supported by PAR-CLIP (883):
ABCC12, ABHD17C, ABITRAM, ABRAXAS1, ACAD8, ACBD5, ACHE, ACOT2, ADA, ADAM15, ADAM19, ADCY10, ADD2, ADGRA2, ADGRA3, ADGRB2, ADRM1, AGBL5, AGPAT3, AHDC1, AHR, AIM2, AIRIM, AKNA, AKR7A2,
ALDH1A1, ALDH1B1, ALDH3B1, ALG11, AMBRA1, AMZ2, ANXA4, AP2A2, AP5Z1, APEX1, APOO, ARAP3, ARHGAP11A, ARHGAP27, ARHGAP45, ARHGEF16, ARHGEF18, ARHGEF2, ARHGEF5, ARL3, ARL6IP4, ARRB1, ARRDC2, ARSJ, ASB8,
ASCC2, ASNSD1, ASPSCR1, ASZ1, ATG14, ATMIN, ATOX1, ATP13A3, ATP2A3, ATP5F1C, ATP5IF1, ATP6V0A2, ATP6V1G1, ATXN7L3, AURKA, AZIN1, B4GALT1, BAG4, BBC3, BBOF1, BCAP31, BCAR3, BCL3, BEGAIN, BET1L,
BHLHE41, BLOC1S6, BMP2, BNIP1, BOD1L2, BRK1, BSCL2, BTBD2, C11orf24, C11orf58, C12orf57, C12orf76, C16orf46, C17orf75, C19orf47, C19orf53, C1orf198, C1QL1, C20orf96, C3orf38, CACNA1H, CACTIN, CADM4, CALHM2, CAMTA2,
CAPN13, CAPN15, CASP8, CAST, CASZ1, CCDC107, CCDC142, CCDC169, CCDC17, CCDC43, CCDC86, CCDC9B, CCNB1IP1, CD38, CD48, CD80, CD93, CDC42SE2, CDCA5, CDCA7L, CDK11B, CDK4, CDR2, CDT1, CEL,
CELSR1, CEP120, CER1, CGGBP1, CGN, CHAF1A, CHAMP1, CHID1, CHMP4C, CHST3, CHSY1, CHURC1, CKAP4, CLCN6, CLDN23, CLDN3, CLDN4, CLDND1, CLEC2D, CLN8, CLNS1A, CLSPN, CMIP, CMPK1, CNNM2,
CNTN2, COL24A1, COL6A2, COPZ1, CORO1B, COTL1, CREB3L2, CREB5, CREBZF, CSNK1D, CTBP2, CTDSP1, CTNNA1, CTSZ, CUX1, CWC15, CWC25, CXADR, CXCL10, CXXC5, CYB561D1, CYB5R1, CYB5R5, CYC1, CYP26A1,
CYP4F11, CYTH4, DBNDD1, DCAF12, DCAF7, DCTN6, DDX10, DDX20, DEF8, DGCR8, DHCR7, DHDDS, DHRS13, DHX34, DKC1, DLST, DMAC2, DMPK, DNAJB11, DNAJC16, DNAJC21, DNAJC9, DNASE1, DPH7, DPP3,
DPP9, DSC2, DUSP2, DUSP7, DUSP9, DYNLL2, E2F2, EBNA1BP2, ECHDC1, EDC3, EDRF1, EFNB1, EGF, EIF2AK2, EIF3H, ELFN2, ELK4, EMB, EMC8, EMILIN2, ENSA, ENSG00000254692, ENSG00000270299, ENSG00000285547, EPHA1,
EPOP, ERBB2, ERI2, ESCO2, ESF1, ETFRF1, ETS2, EYA1, FAM13A, FAM177A1, FAM193A, FAM222A, FAM32A, FAM53C, FAM81A, FAM86C1P, FANCG, FANCL, FAU, FCHSD1, FDFT1, FER, FER1L5, FGF18, FHOD1,
FIGNL1, FKBP10, FLYWCH1, FSBP, FUT1, FUT8, FZD8, G6PC3, GABARAPL1, GABRA5, GALNT5, GATAD1, GBP2, GDAP1, GDI2, GFM2, GID8, GMEB1, GMNN, GMPPB, GNB1, GNL2, GNPDA1, GNPDA2, GOLGA1,
GOLT1B, GPALPP1, GPM6A, GPS1, GRAMD1B, GRIPAP1, GRK3, GSE1, GTPBP2, GTPBP3, GTPBP4, GTSE1, GTSF1, GUCA1B, GULP1, H1-10, H1-3, H2BC3, H2BC4, H3-3B, H3C12, HAPSTR1, HAS3, HBE1, HDDC3,
HDGF, HDGFL2, HDHD5, HELB, HGF, HGS, HINT1, HIST2H2AA4, HIVEP1, HLA-DPA1, HMG20B, HMGA1, HMGCR, HNRNPC, HNRNPU, HOXB13, HOXB5, HRH1, HSD17B10, HSF1, HSPA5, HYCC1, IFIT5, IFNGR2, IFRD2,
IK, IKZF2, IL1RAP, IL4R, IMPDH1, IMPDH2, IP6K2, IPO13, IQCE, IQSEC2, IRAK1, ISCU, IST1, ITGA3, ITGB2, ITGB5, ITIH5, ITPA, ITPR2, ITPRIP, IWS1, JCAD, JMJD1C, KARS1, KATNA1,
KDELR2, KHNYN, KIAA1671, KIAA1755, KICS2, KIF22, KIRREL1, KLC4, KLHL14, KLK4, KMT2B, KMT2E, KPNA2, KRT15, KRT83, LAMA5, LCP1, LDLR, LGALS3, LGALS3BP, LHX9, LINS1, LMNA, LRRC14, LRRC31,
LRRC37A, LRRC37A2, LRRC8E, LSM1, LSM12, LTBP4, LUC7L, LYRM2, MACC1, MAD1L1, MAD2L1BP, MAFG, MAGEA12, MAGI3, MAK16, MANEA, MANF, MAP3K14, MAP4, MAP7D2, MAPKAPK2, MAPKBP1, MARK2, MBD1, MBP,
MDK, MECP2, MED16, MED4, MEGF6, METAP1D, METTL14, METTL21A, METTL3, MFAP1, MFAP3, MGAT4B, MIMS1, MIS18A, MLF2, MLH1, MLKL, MMS19, MORN2, MPHOSPH8, MRPL13, MRPL43, MRPS14, MRPS23, MRRF,
MSN, MTERF3, MTHFD2, MTLN, MTPAP, MXD1, MYH14, MYH6, N4BP1, NAA80, NAB2, NAT14, NAXD, NBEAL2, NBL1, NCSTN, NDC80, NDE1, NDUFA2, NDUFB4, NDUFS2, NECTIN1, NELFA, NFKBIA, NFYB,
NHS, NIP7, NKIRAS2, NKX2-3, NLRP1, NMNAT1, NNMT, NOL9, NOP56, NOP9, NOSIP, NPM1, NPM3, NQO1, NR1H4, NREP, NRIP3, NRTN, NSMCE2, NSMF, NUDC, NUP42, NUP54, NUP58, NUP62,
OAS3, OCLN, ODC1, OGFR, OLFML3, ORMDL2, OSBPL2, OSBPL9, OST4, OTUD4, OTULINL, P3H3, P4HA1, PA2G4, PABPC4L, PABPN1, PACSIN2, PAGR1, PAK4, PANX3, PAQR4, PAQR5, PAQR8, PARS2, PAXBP1,
PCDHB2, PCGF2, PCNX3, PCTP, PDHB, PDP1, PEDS1, PEDS1-UBE2V1, PER1, PGCKA1, PHF8, PHLDA3, PHRF1, PIERCE1, PIP4K2C, PITX2, PIWIL1, PKM, PLEK, PLEKHB2, PLEKHJ1, PLPP5, PNKD, PNMA1, PNPLA8,
PODXL, POFUT1, POLA2, POLD2, POLD3, POLDIP2, POLL, POLR3D, POM121, POMT1, POP5, POR, POTEE, PPARD, PPIA, PPM1B, PPP1R10, PPP1R12C, PPP1R13L, PPP1R15B, PPP5C, PPP6R2, PRAME, PRCC, PRDM11,
PRDM16, PRDX2, PRKAR1A, PRKCZ, PRKD2, PRKRIP1, PROCR, PROM2, PRPF18, PRPF19, PRPF31, PRPSAP1, PRR16, PRSS22, PSMB1, PSMB10, PSMB6, PSMC3, PSMD4, PSME3, PSMF1, PSTPIP2, PTCH1, PTK7, PTMA,
PUM3, PYCR1, PYCR3, PYGM, PYGO2, QRICH1, RAB11FIP1, RAB11FIP5, RAB14, RAB36, RAB3D, RAB4A, RAB5B, RAC3, RANBP1, RAP2B, RBM12B, RBM3, RBM39, RBM4B, RBMS3, RBMX, RCC1, REL, REPS1,
RER1, REST, RHBDD1, RHBDF2, RHOA, RMDN3, RNASE4, RNASEK-C17orf49, RND3, RNF10, RNF111, RNF125, RNF126, RNF167, RNF229, RNF41, RNPEPL1, RPA2, RPF2, RPL3, RPL35A, RPL7A, RPP14, RPRD1B, RPS14,
RPS25, RPS27A, RPS29, RPS4X, RPTOR, RRS1, S100A11, S100A13, S100PBP, SACK1D, SACK1G, SACK1H, SAT2, SATB1, SBK1, SCAMP3, SCN4A, SCN5A, SDF4, SDHC, SDR16C5, SDR39U1, SELENON, SEMA3A, SEMA4B,
SEMA6B, SEPTIN1, SERTAD2, SETD1A, SETD7, SFI1, SFRP2, SH2B3, SH2D3A, SHANK3, SHC1, SHISAL1, SHQ1, SIAH2, SKIC2, SLC12A1, SLC1A5, SLC25A28, SLC25A33, SLC25A38, SLC30A4, SLC35B3, SLC35E4, SLC38A10, SLC39A1,
SLC39A14, SLC44A2, SLC52A2, SLCO5A1, SLX4, SMAP2, SMARCB1, SMCO4, SMIM15, SMIM20, SMIM7, SMPD1, SMTN, SNAPIN, SNRPC, SNRPD3, SNX9, SORT1, SPATA33, SPMIP8, SPON2, SPSB2, SQSTM1, SRA1, SRM,
ST14, ST6GALNAC6, STAG2, STARD3NL, STAT1, STAT2, STEAP2, STIM1, STIM2, STK35, STOM, STRN4, STX10, SULT1B1, SUN2, SWSAP1, SYNGAP1, TAB2, TAF1C, TAF1D, TAF5L, TAF7, TAF9, TAGLN2, TALDO1,
TAP2, TAPBP, TARBP2, TARDBP, TASP1, TATDN1, TBC1D14, TBC1D22A, TBL2, TCAIM, TCEAL9, TCF20, TCF3, TCHP, TCOF1, TECPR2, TECR, TERF2, TEX261, TEX264, TEX9, TFAP2A, THAP5, THNSL1, THOC3,
THYN1, TIMELESS, TIMM44, TLCD3A, TM7SF3, TM9SF3, TMBIM1, TMBIM6, TMEM141, TMEM147, TMEM184C, TMEM25, TMEM259, TMEM41A, TMEM64, TMEM94, TNRC6A, TOE1, TOLLIP, TOM1L2, TOR1B, TOR2A, TOX4, TP53I11, TP53INP1,
TPD52, TPM2, TRA2B, TRAPPC12, TREH, TRIM13, TRIM16L, TRIM24, TRIM4, TSKS, TSPAN3, TSTD2, TTC7A, TTC9C, TUBA1C, TUFT1, TUT1, TWIST1, TWNK, TXN, TXNDC11, TXNRD2, TYW2, UBE2C, UBE2D3,
UBE2G1, UBE2R2, UBTD2, ULBP3, UQCC6, UQCR11, URGCP, USF3, USP20, USP48, USP6NL, UTP11, UTP15, VAMP2, VPS52, VPS72, VRK3, WBP1, WDR1, WDR20, WDR6, WDR82, WRAP53, WWC3, XRCC1,
YIPF2, YJU2, YPEL4, ZBTB45, ZBTB7B, ZC3H7B, ZCCHC2, ZDHHC3, ZDHHC5, ZDHHC7, ZEB1, ZFP62, ZFP91, ZIC2, ZKSCAN8, ZMAT3, ZMYM1, ZNF100, ZNF101, ZNF155, ZNF200, ZNF205, ZNF211, ZNF263, ZNF37A,
ZNF391, ZNF395, ZNF429, ZNF45, ZNF451, ZNF469, ZNF473, ZNF480, ZNF513, ZNF530, ZNF562, ZNF578, ZNF587B, ZNF618, ZNF629, ZNF675, ZNF678, ZNF682, ZNF689, ZNF700, ZNF709, ZNF714, ZNF724, ZNF737, ZNF746,
ZNF776, ZNF793, ZNF865, ZNF880, ZNFX1, ZNHIT6, ZNRF3, ZPR1

Targets supported by PAR-CLIP, RNA-Seq (5):
DEGS1, MFSD12, PLK3, SLC39A10, VCL

Targets supported by PAR-CLIP, RNA-Seq, qCLASH (1):
AJUBA

Targets supported by PAR-CLIP, SILAC (7):
AHNAK, CBFB, CDK11A, CNN2, NUCLEOLIN, POLR1C, RAB11A

Targets supported by PAR-CLIP, SILAC, qCLASH (5):
- BAG6 (BAG cochaperone 6)
- CCAR2 (cell cycle and apoptosis regulator 2)
- EEF1A1 (eukaryotic translation elongation factor 1 alpha 1)
- EIF1AX (eukaryotic translation initiation factor 1A X-linked)
- MCM4 (minichromosome maintenance complex component 4)

Targets supported by PAR-CLIP, qCLASH (96):
AMOTL1, ATAD5, MRPS27, SNX3, SLC43A2, MTR, UBALD2, MYO1C, RPLP0, DAB2IP, FSCN1, PFN1, MCMBP, USP14, NEK4, PBX3, CKAP2L, PHF19, SHROOM2, SCO1, CCT3, SRP14, LPCAT3, POLR3K, VPS37B,
ARL2, KLHDC2, H4C8, SLC49A4, RPL14, CKAP2, RBM10, DDX54, MORC4, GNG5, TUBA1B, MRPL58, CLIC5, CDK12, XAB2, NPLOC4, FTH1, PDGFA, HPF1, KRT18, E2F4, RAB35, ST13, NSA2, RPS16,
RPL37A, TUBA4B, B4GALT5, CAPNS1, RAD23A, ABCF2, PNN, MT-ND6, C6orf62, HDAC7, SMPD4, PSMC5, SRI, CTSA, COPE, NDUFA3, MMADHC, USP5, SCAF4, IGF2BP2, TCEAL4, TMEM39A, TAF15, WDR4, SNU13,
RBM42, TCF12, RPN2, EIF1AD, RPS6, SYDE1, ARPC2, UCK2, CCT2, LSM3, RPL22L1, PRC1, RBCK1, LMAN1, MLLT1, PPT1, FHIP2A, RTL8C, EXOSC10, ENSG00000250644, HACL1

Targets supported by RNA-Seq (20):
SAPCD2, TNFRSF12A, RTKN2, GIPC3, MGLL, HTR1D, PID1, SLC19A1, TRIM47, SLCO1B3-SLCO1B7, DYRK3, TMEM158, FOXL1, COMMD3-BMI1, SERPINE1, TRIB3, UBE2S, LYPD1, KCNJ12, ERRFI1

Targets supported by RNA-Seq, qCLASH (4):
SDC4, ITGB3, KLF4, ALCAM

Targets supported by SILAC (23):
ACOT7, PGLS, MRE11, SNRNP70, WARS1, CFL1, BLVRB, UBAP2L, COPS5, PTGES2, EDC4, FIS1, EIF3B, SAMSN1, H1-4, SOD1, RPSA, DOCK2, CNDP2, ME1, CLIC2, COPS6, DDX39A

Targets supported by SILAC, Western Blot (1):
CUL2

Targets supported by SILAC, qCLASH (6):
- ANP32B (acidic nuclear phosphoprotein 32 family member B)
- ATXN2L (ataxin 2 like)
- CAPZA1 (capping actin protein of muscle Z-line subunit alpha 1)
- CHCHD3 (coiled-coil-helix-coiled-coil-helix domain containing 3)
- PTBP1 (polypyrimidine tract binding protein 1)
- RPS7 (ribosomal protein S7)

Targets supported by Western Blot (1):
- AXIN1 (axin 1)

Targets supported by qCLASH (311):
SPINDOC, PSMD13, RPL41, MOCS3, RPL36A, RBPMS, ARHGAP23, WDR19, LAMTOR5, COPG1, TMEM18, H4C3, LGALS1, IER3, CCNE1, TAF4B, GTF3A, PGAM4, SPNS2, EHHADH, MT-ATP6, RAB29, SLC67A2, CLMP, ENSG00000289503,
AP2S1, ARAF, RPL39, H3C2, SLC30A5, TRMT112, PTOV1, POLR2L, ASF1B, RPS23, CYTH2, WTIP, CRTAP, AOC2, HEBP1, SKA1, CKS1B, ENSG00000249967, YBX1, HNF1B, FUCA1, DBF4, CATSPERT, SNF8, ARID5B,
MIPEP, ATP1A1, SEC22B, MESD, ADH5, GTF2F1, TBCC, XKR5, CHAC1, TMEM87A, HAUS8, FRAS1, DYNLT1, DAP, GOLGA8O, ZFAND3, EEF1B2, ZNF8, EIF4EBP1, CCDC141, JUNB, MAP3K7, H2AX, FPGT-TNNI3K, RPS24,
ATP6V0E1, ZNF460, PRR12, RPL13, GTF3C5, PIGT, RPS3A, RPUSD3, SF3B4, KDR, PSMB4, PPIAL4G, PRUNE1, PPP2CB, GPI, ZNF267, MTBP, FUOM, HAUS3, ALG3, MBIP, CALR, SLC16A3, MARS1, CTC1,
PKP2, MIF, TSPAN17, TNFSF15, AGTRAP, LAMTOR1, MDGA1, CCDC137, FTSJ3, SEPTIN9, NPC2, DARS2, CTH, SOCS1, SIK1, CCNL1, RPS18, H2BC8, MBD3, ZNF136, ATP6V0C, MAP3K11, SPCS2, CLDN1, RHEBL1,
MT-ND1, GPATCH1, MDFIC, PPIL4, PAX8, PTPA, STAM2, FOS, COX10, RPS27, GUCD1, BAG1, FH, TMEM256-PLSCR3, U2AF2, LOC112694756, PSMD6, H3C11, MT-ND4, NUDT4, YIF1A, TMEM214, HSPA1B, BICC1, SH3BP5L,
DHX32, ATP1B1, PTPN1, GPX1, CLPTM1, VAMP3, POLR2E, MED29, CDH3, AEBP2, ZSCAN25, GATB, ADAMTS3, EIF2AK1, XKR4, RUNX2, BRCC3, IGFBP3, RPS6KA4, CHML, GRHPR, WNT2B, ANKRD44, ANAPC1, HOXA1,
TMEM107, PRUNE2, INTS8, EIF4B, CDC16, JUN, ATF6B, SHCBP1, MAGED2, B4GALNT2, ANKS4B, SLC26A6, MGAM2, BDNF, INTS3, GSG1, INTU, RPL19, SPAST, PSMD12, NUS1, PTCH2, RPL35, RNASEH2B, F8A2,
RLIG1, GNAI2, SS18, RPP40, ZSCAN12, NOB1, TBCB, KMT5C, RNF25, PPA1, PSMD11, ELAVL3, RPF1, UTP14A, IRAK2, CEP76, DERA, IL17RC, UBE2M, RANBP9, ISCA2, PGS1, HEXIM1, PRELID3B, JAGN1,
NECTIN3, PLK2, SMS, GLIPR2, KAT2B, RPS28, SMIM10L3, CD24, TMSB4X, RNF149, SRFBP1, IFI35, C9orf40, EXOC6B, ARPC3, ANKLE1, MT-CO3, ZNF66, PPME1, MTCH2, GPR176, NTPCR, PPP4C, SYNGR2, SLC5A12,
MT1E, ZNF184, PDGFB, BTF3, COPB1, BRF2, ENSG00000285816, MEX3A, TSLIG3B, ACTR6, NBPF4, GLTP, SELENOS, P2RX5-TAX1BP3, WDR43, LMBR1L, ARSB, MRGBP, ZNF354B, THUMPD1, PPP1R2, SLC1A1, RPL23A, UBE2H, EXTL1,
GPC6, ZC3HAV1L, CHST7, OAZ1, UNC13D, FBL, CLTA, MPZL1, SLC4A2, RWDD1, PSMD8, SLC3A2, DDOST, HIC1, ERCC4, LRRC47, SNRPE, PNO1, CCBE1, SLC7A5, MTMR14, RPS6KA1, GPATCH3, SPNS1, CYP24A1,
NCLN, ENSG00000262660, ATP5F1E, E2F1, RPS2, INPP5B, RHOU, CHN1, B3GALT6, ABHD3, SEC13
